Disease: Smith-Lemli-Opitz syndrome
Species: Homo sapiens
Database: Rat Genome Database disease ontology annotations
Description: An autosomal recessive disorder of CHOLESTEROL metabolism. It is caused by a deficiency of 7-dehydrocholesterol reductase, the enzyme that converts 7-dehydrocholesterol to cholesterol, leading to an abnormally low plasma cholesterol. This syndrome is characterized by multiple CONGENITAL ABNORMALITIES, growth deficiency, and INTELLECTUAL DISABILITY.
Identifier: DOID:14692
Synonyms: 7-Dehydrocholesterol Reductase Deficiency; DHCR7-RELATED CONDITION; Hyperotosis Corticalis Generalisata Familiaris; Lethal Acrodysgenital Syndrome; Polydactyly, Sex Reversal, Renal Hypoplasia, And Unilobar Lung; RSH SLO Syndrome
Parent terms: is a steroid inherited metabolic disorder; is a syndrome; is a lipid metabolism disorder; is a Dyslipidemias; is a Multiple Abnormalities
Evidence codes: EXP inferred from experiment; IAGP association of genotype and phenotype; ISO sequence orthology; ISS sequence or structural similarity

Genes annotated directly (4):
- CLCN1 (chloride voltage-gated channel 1): IAGP from ClinVar PMID:12390967
- PAX6 (paired box 6): ISO PMID:10564872
- DHCR7 (7-dehydrocholesterol reductase): EXP from CTD PMID:11254748; IAGP from ClinVar; IAGP from OMIM; 47 more
- LDLR (low density lipoprotein receptor): IAGP from ClinVar PMID:10208499; IAGP from ClinVar PMID:12730724
